Organism: Homo sapiens
Source: Probes & Drugs

Targets (7):
- GRIN2B (glutamate ionotropic receptor NMDA type subunit 2B): biochemical pActivity 5.53
- GRIN2D (glutamate ionotropic receptor NMDA type subunit 2D): biochemical pActivity 5.53
- GRIN2C (glutamate ionotropic receptor NMDA type subunit 2C): biochemical pActivity 5.53
- GRIN1 (glutamate ionotropic receptor NMDA type subunit 1): biochemical pActivity 5.53
- GRIN2A (glutamate ionotropic receptor NMDA type subunit 2A): biochemical pActivity 5.53
- GRIN3A (glutamate ionotropic receptor NMDA type subunit 3A): biochemical pActivity 5.53
- GRIN3B (glutamate ionotropic receptor NMDA type subunit 3B): biochemical pActivity 5.53

Compound: Safranin T
